GO term: glial cell differentiation
Species: Caenorhabditis elegans
Database: Gene Ontology annotations
Description: The process in which a relatively unspecialized cell acquires the specialized features of a glial cell.
Identifier: GO:0010001
Synonyms: glia cell differentiation; neuroglia differentiation
Parent terms: is a cell differentiation; part of gliogenesis
Child terms with annotated genes: glial cell differentiation involved in amphid sensory organ development (1); glial cell fate commitment (1); glial cell development (1)
Aspect: biological process
Evidence codes: IEA electronic annotation

Genes annotated directly (1):
- pros-1 (Homeobox protein prospero homolog 1): involved in, IEA

Further genes annotated to more specific terms (1):
lin-32
